microRNA set: NONHSAG047505
Species: Homo sapiens
Database: miEAA, NPInter precursor

microRNAs (1):
hsa-mir-6838
